Gene list: lipid tube
Species: Homo sapiens
Database: Harmonizome dataset COMPARTMENTS Text-mining Protein Localization Evidence Scores
Description: A macromolecular complex that contains a tube of lipid surrounded by a protein coat. (Gene Ontology, GO_0060987)
Set type: cellular component
Association: protein-cellular component associations from automated text-mining of biomedical literature
Measurement: association by text-mining

Genes (10):
- SH3GL2 (SH3 domain containing GRB2 like 2, endophilin A1)
- DNM3 (dynamin 3)
- DNM1 (dynamin 1)
- DNM1L (dynamin 1L)
- F10 (coagulation factor X)
- LRRK2 (leucine rich repeat kinase 2)
- ADSL (adenylosuccinate lyase)
- AMPH (amphiphysin)
- COX5A (cytochrome c oxidase subunit 5A)
- F2 (coagulation factor II, thrombin)
